Compound: PYRIDOXAL PHOSPHATE
Organism: Homo sapiens
Source: Probes & Drugs

Targets (58):
- AADAT (aminoadipate aminotransferase): cofactor
- ABAT (4-aminobutyrate aminotransferase): inhibitor
- ACP1 (acid phosphatase 1): biochemical pActivity 4.89
- AGXT (alanine--glyoxylate aminotransferase): cofactor
- AGXT2 (alanine--glyoxylate aminotransferase 2): cofactor
- ALAS1 (5'-aminolevulinate synthase 1): cofactor
- ALAS2 (5'-aminolevulinate synthase 2): cofactor
- AZIN2 (antizyme inhibitor 2): cofactor
- BCAT1 (branched chain amino acid transaminase 1): cofactor
- BCAT2 (branched chain amino acid transaminase 2): cofactor
- CBS (cystathionine beta-synthase): cofactor
- CSAD (cysteine sulfinic acid decarboxylase): cofactor
- CTH (cystathionine gamma-lyase): cofactor
- DDC (dopa decarboxylase): cofactor
- ESR1 (estrogen receptor 1): biochemical pActivity 4.99
- F2 (coagulation factor II, thrombin): inhibitor
- GAD1 (glutamate decarboxylase 1): cofactor
- GAD2 (glutamate decarboxylase 2): cofactor
- GADL1 (GAD like acidic amino acid decarboxylase 1): cofactor
- GCAT (glycine C-acetyltransferase): cofactor
- GLDC (glycine decarboxylase): cofactor
- GOT1 (glutamic-oxaloacetic transaminase 1): activator
- GOT2 (glutamic-oxaloacetic transaminase 2): cofactor
- GPT (glutamic--pyruvic transaminase): cofactor
- GPT2 (glutamic--pyruvic transaminase 2): cofactor
- HDC (histidine decarboxylase): cofactor
- IGSF10 (immunoglobulin superfamily member 10): cofactor
- KYAT1 (kynurenine aminotransferase 1): cofactor
- KYAT3 (kynurenine aminotransferase 3): cofactor
- KYNU (kynureninase): cofactor
- MOCOS (molybdenum cofactor sulfurase): cofactor
- NFS1 (NFS1 cysteine desulfurase): cofactor
- OAT (ornithine aminotransferase): cofactor
- ODC1 (ornithine decarboxylase 1): cofactor
- P2RX1 (purinergic receptor P2X 1): biochemical pActivity 5.0
- P2RX2 (purinergic receptor P2X 2): biochemical pActivity 4.4
- PDE4A (phosphodiesterase 4A): biochemical pActivity 4.71
- PDXP (pyridoxal phosphatase): cofactor
- PHYKPL (5-phosphohydroxy-L-lysine phospho-lyase): cofactor
- PLPBP (pyridoxal phosphate binding protein): binding agent
- PNPO (pyridoxamine 5'-phosphate oxidase): cofactor
- PSAT1 (phosphoserine aminotransferase 1): cofactor
- PTGS1 (prostaglandin-endoperoxide synthase 1): biochemical pActivity 5.12
- PYGB (glycogen phosphorylase B): cofactor
- PYGL (glycogen phosphorylase L): cofactor
- PYGM (glycogen phosphorylase, muscle associated): cofactor
- SCLY (selenocysteine lyase): cofactor
- SDS (serine dehydratase): cofactor
- SDSL (serine dehydratase like): cofactor
- SEPSECS (Sep (O-phosphoserine) tRNA:Sec (selenocysteine) tRNA synthase): cofactor
- SGPL1 (sphingosine-1-phosphate lyase 1): cofactor
- SHMT1 (serine hydroxymethyltransferase 1): cofactor
- SHMT2 (serine hydroxymethyltransferase 2): cofactor
- SPTLC1 (serine palmitoyltransferase long chain base subunit 1): cofactor
- SPTLC2 (serine palmitoyltransferase long chain base subunit 2): cofactor
- SPTLC3 (serine palmitoyltransferase long chain base subunit 3): cofactor
- SRR (serine racemase): cofactor
- TAT (tyrosine aminotransferase): cofactor
